DNA topoisomerase activity
Mus musculus, Gene Ontology annotations

Catalysis of the transient cleavage and passage of individual DNA strands or double helices through one another, resulting a topological transformation in double-stranded DNA.

Identifier: GO:0003916
Parent terms: is a nucleic acid conformation isomerase activity; is a catalytic activity, acting on DNA
Child terms with annotated genes: DNA topoisomerase type I (single strand cut, ATP-independent) activity (4); DNA topoisomerase type II (double strand cut, ATP-hydrolyzing) activity (3)
Aspect: molecular function
Evidence codes: IEA electronic annotation; ISO sequence orthology; ISS sequence or structural similarity

Genes annotated directly (4):
- Top2a (topoisomerase (DNA) II alpha): enables, ISO
- Top3a (topoisomerase (DNA) III alpha): enables, IEA
- Top2b (topoisomerase (DNA) II beta): enables, ISS
- Top3b (topoisomerase (DNA) III beta): enables, IEA

Further genes annotated to more specific terms (3):
Top1mt Spo11 Top1
